Set: Neutrophilia (disorder)
Species: Homo sapiens
Database: Enrichr library DisGeNET
Set type: genes associated with a disease
Resource: https://www.disgenet.org

Genes (62):
- CXCR2 (C-X-C motif chemokine receptor 2)
- NFKB1 (nuclear factor kappa B subunit 1)
- PTGDR (prostaglandin D2 receptor)
- ELANE (elastase, neutrophil expressed)
- CXCL8 (C-X-C motif chemokine ligand 8)
- TYROBP (transmembrane immune signaling adaptor TYROBP)
- FEV (FEV transcription factor, ETS family member)
- SLC27A5 (solute carrier family 27 member 5)
- WDR26 (WD repeat domain 26)
- IFNG (interferon gamma)
- LTBR (lymphotoxin beta receptor)
- CCL5 (C-C motif chemokine ligand 5)
- TEK (TEK receptor tyrosine kinase)
- ITGB2 (integrin subunit beta 2)
- APOA1 (apolipoprotein A1)
- TLR4 (toll like receptor 4)
- CXCR4 (C-X-C motif chemokine receptor 4)
- GSTM1 (glutathione S-transferase mu 1)
- PARP9 (poly(ADP-ribose) polymerase family member 9)
- TAC1 (tachykinin precursor 1)
- CALCA (calcitonin related polypeptide alpha)
- ITGAM (integrin subunit alpha M)
- CXCL10 (C-X-C motif chemokine ligand 10)
- CXCL5 (C-X-C motif chemokine ligand 5)
- IL15 (interleukin 15)
- GSTM2 (glutathione S-transferase mu 2)
- PPARG (peroxisome proliferator activated receptor gamma)
- CXCL12 (C-X-C motif chemokine ligand 12)
- BPIFA1 (BPI fold containing family A member 1)
- CD177 (CD177 molecule)
- SETBP1 (SET binding protein 1)
- CSF3 (colony stimulating factor 3)
- JAK2 (Janus kinase 2)
- MAPK3 (mitogen-activated protein kinase 3)
- MPO (myeloperoxidase)
- APC (APC regulator of Wnt signaling pathway)
- CRP (C-reactive protein)
- CABS1 (calcium binding protein, spermatid associated 1)
- CEL (carboxyl ester lipase)
- IL17F (interleukin 17F)
- IL1RN (interleukin 1 receptor antagonist)
- IL5 (interleukin 5)
- IL1A (interleukin 1 alpha)
- SELE (selectin E)
- IL1R1 (interleukin 1 receptor type 1)
- TNF (tumor necrosis factor)
- SPP1 (secreted phosphoprotein 1)
- ABCA1 (ATP binding cassette subfamily A member 1)
- PON2 (paraoxonase 2)
- IL1B (interleukin 1 beta)
- CXCL2 (C-X-C motif chemokine ligand 2)
- TLR2 (toll like receptor 2)
- MAP2K3 (mitogen-activated protein kinase kinase 3)
- BIRC3 (baculoviral IAP repeat containing 3)
- CSF2 (colony stimulating factor 2)
- NIM1K (NIM1 serine/threonine protein kinase)
- IL4 (interleukin 4)
- MMP9 (matrix metallopeptidase 9)
- TP53 (tumor protein p53)
- LTB4R2 (leukotriene B4 receptor 2)
- IL17A (interleukin 17A)
- IL6 (interleukin 6)
